Organism: Aspergillus nidulans FGSC A4
Source: Gene Ontology annotations
Aspect: molecular function
Evidence codes: IBA biological aspect of ancestor; IEA electronic annotation

Genes annotated directly (1):
- ANIA_10721 (RNA methylation protein TRM112): contributes to, IEA

Genes annotated directly: enables, IBA (7):
- ANIA_02104
- ANIA_03851
- ANIA_04541 (putative nicotinamide N-methyltransferase)
- ANIA_06013
- ANIA_10134
- EFM6
- efm7

Further genes annotated to more specific terms (38):
ANIA_04587 ANIA_05998 ANIA_00690 ANIA_06121 ANIA_03096 ppm1 set1 ANIA_00808 ANIA_06041 ANIA_00745 ANIA_07340 ANIA_09399 ANIA_00219 dot1 rmt2 ANIA_10829 ANIA_10189 ANIA_09098 ANIA_06568 ANIA_02557 ANIA_04543 ANIA_00134 ANIA_03038 ANIA_10915 ANIA_06162
ANIA_05630 ANIA_10212 ANIA_10583 ANIA_04764 ANIA_03464 ANIA_04663 set9 clrD rmtA set2 dph5 ANIA_00288 ANIA_01445

GO term: protein methyltransferase activity
Catalysis of the transfer of a methyl group (CH3-) to a protein.
Identifier: GO:0008276
Synonyms: protein methylase activity
Parent terms: is a methyltransferase activity; is a catalytic activity, acting on a protein
Child terms with annotated genes: methylated-DNA-[protein]-cysteine S-methyltransferase activity (1); protein-arginine N-methyltransferase activity (7); protein-lysine N-methyltransferase activity (22); protein-L-histidine N-tele-methyltransferase activity (2); protein-glutamine N-methyltransferase activity (3); histone methyltransferase activity (19); protein carboxyl O-methyltransferase activity (3); N-terminal protein N-methyltransferase activity (1); diphthine methyl ester synthase activity (1)
